PAX6-related ocular dysgenesis
Homo sapiens, GenCC gene-disease validity submissions

Identifier: MONDO:0800183

Genes (1):
- PAX6 (paired box 6): definitive (autosomal dominant, ClinGen) PMID:1302030 PMID:1684639; strong (autosomal dominant, PanelApp Australia) PMID:22171686 PMID:29930474
